Organism: Mus musculus
Source: Enrichr library CellMarker 2024
Set type: marker genes of a cell type
Resource: http://bio-bigdata.hrbmu.edu.cn/CellMarker/

Genes (17):
- Col1a1 (collagen, type I, alpha 1)
- Col1a2 (collagen, type I, alpha 2)
- Col3a1 (collagen, type III, alpha 1)
- Col5a1 (collagen, type V, alpha 1)
- Dcn (decorin)
- Fbln1 (fibulin 1)
- Fbln2 (fibulin 2)
- Il1r1 (interleukin 1 receptor, type I)
- Itgb1 (integrin beta 1 (fibronectin receptor beta))
- Loxl1 (lysyl oxidase-like 1)
- Lrp1 (low density lipoprotein receptor-related protein 1)
- Lum (lumican)
- Mme (membrane metallo endopeptidase)
- Pdgfra (platelet derived growth factor receptor, alpha polypeptide)
- Pdgfrb (platelet derived growth factor receptor, beta polypeptide)
- S100a4 (S100 calcium binding protein A4)
- Sparc (secreted acidic cysteine rich glycoprotein)

Gene list: Fibroblast Undefined Mouse
